AP-3 adaptor complex binding
Bos taurus, Gene Ontology annotations

Binding to an AP-3 adaptor complex. The AP-3 adaptor complex is a heterotetrameric AP-type membrane coat adaptor complex that consists of beta3, delta, mu3 and sigma3 subunits and is found associated with endosomal membranes. In at least humans, the AP-3 complex can be heterogeneric due to the existence of multiple subunit isoforms encoded by different genes (beta3A and beta3B, mu3A and mu3B, and sigma3A and sigma3B).

Identifier: GO:0035651
Parent terms: is a protein-containing complex binding
Aspect: molecular function
Evidence codes: IEA electronic annotation

Genes annotated directly: enables, IEA (8):
AP3B2 SLC30A3 BLOC1S6 AP3M1 RAB38 AP3M2 BLOC1S3 AP3S2
